Short tubular bones of the hand
Homo sapiens, Human Phenotype Ontology gene annotations

Decreased length of the tubular bones of the hand, that is, the phalanges and metacarpals.

Identifier: HP:0001248
Synonyms: Long bone shortening of the hand; Short long bones of the hand; Shortened long tubular bones of the hand; Shortened tubular bones of the hand
Parent terms: is a Short long bone; is a Abnormal hand morphology

Genes with this phenotype in their diseases (4):
- COL10A1 (collagen type X alpha 1 chain): Metaphyseal chondrodysplasia, Schmid type (ORPHA:174, frequent)
- COL2A1 (collagen type II alpha 1 chain): achondrogenesis type II (OMIM:200610); spondylometaphyseal dysplasia Algerian type (OMIM:184253)
- FLNB (filamin B): Atelosteogenesis type III (ORPHA:56305, frequent)
- TRPV4 (transient receptor potential cation channel subfamily V member 4): Spondylometaphyseal dysplasia, Kozlowski type (ORPHA:93314, frequent)
